GO term: ketohexokinase activity
Species: Dictyostelium discoideum
Database: Gene Ontology annotations
Description: Catalysis of the reaction: ATP + D-fructose = ADP + D-fructose 1-phosphate.
Identifier: GO:0004454
Parent terms: is a phosphotransferase activity, alcohol group as acceptor; is a carbohydrate kinase activity
Aspect: molecular function
Evidence codes: IBA biological aspect of ancestor

Genes annotated directly (1):
- DDB_G0292440 (carbohydrate/purine kinase domain-containing protein): enables, IBA
